# acyl-CoA (8-3)-desaturase activity

Organism: Dictyostelium discoideum
Source: Gene Ontology annotations
Aspect: molecular function
Evidence codes: IDA direct assay

Catalysis of the reaction: (8Z,11Z,14Z)-eicosatrienoyl-CoA + 2 Fe(II)-[cytochrome b5] + 2 H+ + O2 = (5Z,8Z,11Z,14Z)-eicosatetraenoyl-CoA + 2 Fe(III)-[cytochrome b5] + 2 H2O. Can also use a substrate with 3 double bonds (a (8Z,11Z,14Z,17Z)-eicosatetraenoyl-CoA) and add a fourth double bond (a (5Z,8Z,11Z,14Z,17Z)-eicosapentaenoyl-CoA).

Genes annotated directly (1):
- fadA (delta 5 fatty acid desaturase): enables, IDA PMID:10504413

Identifier: GO:0062076
Synonyms: acyl-CoA D5-desaturase activity; acyl-CoA delta(5)-desaturase activity; acyl-CoA delta5-desaturase activity
Parent terms: is a acyl-CoA desaturase activity
